# nuclear mRNA surveillance

Organism: Schizosaccharomyces pombe
Source: Gene Ontology annotations
Aspect: biological process
Evidence codes: IBA biological aspect of ancestor; IEA electronic annotation; IGI genetic interaction; ISO sequence orthology; TAS traceable author statement

A process that identifies and degrades defective or aberrant mRNAs within the nucleus.

Genes annotated directly (11):
- csl4 (exosome subunit Csl4): involved in, TAS PMID:25240800
- mpp6 (nuclear exosome-associated RNA binding protein Mpp6): involved in, ISO
- dhp1 (5'-3' exoribonuclease Dhp1): involved in, ISO
- rrp41 (exosome 3'-5' phosphorolytic exoribonuclease Rrp41): involved in, IBA; IEA
- nab2 (poly(A)-binding protein Nab2): involved in, IGI with prp2 (has input rpl3002) PMID:24081329
- rrp4 (exosome subunit Rrp4): involved in, TAS PMID:25240800; IEA
- cti1 (Cut3-interacting exosome subunit Cti1): involved in, TAS PMID:25240800
- srp2 (guard protein for 5'-capping of pre-mRNAs Srp2/Npl3): involved in, TAS PMID:36305816
- rrp40 (exosome subunit Rrp40): involved in, TAS PMID:25240800
- hrb1 (RNA-binding and mRNA export factor): involved in, ISO; IBA
- dis3 (3'-5' exoribonuclease subunit Dis3): involved in, IEA

Genes annotated directly: involved in, IBA (5):
- rrp43 (exosome subunit Rrp43)
- rrp46 (exosome subunit Rrp46)
- rrp42 (exosome subunit Rrp42)
- mtr3 (exosome complex component mtr3)
- rrp45 (exosome subunit Rrp45)

Further genes annotated to more specific terms (22):
fal1, iss1, iss10, nrl1, pla1, cul4, rrp6, swt1, mtl1, pab2, rna15, erh1, ctr1, ddb1, pnn1, red5, mmi1, rsm1, mnh1, red1, air1, ubi4

Identifier: GO:0071028
Synonyms: nuclear aberrant mRNA catabolic process; nuclear mRNA quality control
Parent terms: is a nuclear-transcribed mRNA catabolic process; is a nuclear RNA surveillance
Child terms with annotated genes: nuclear mRNA surveillance of meiosis-specific transcripts (14); nuclear mRNA surveillance of spliceosomal pre-mRNA splicing (10); nuclear mRNA surveillance of mRNA 3'-end processing (5); nuclear mRNA surveillance of mRNP export (1)
